C5-methylcytidine-containing RNA binding (GO:0062153)
Homo sapiens, miEAA, GO Annotations indirect mature

microRNAs (40):
- hsa-miR-1-3p
- hsa-miR-106b-5p
- hsa-miR-124-3p
- hsa-miR-1266-3p
- hsa-miR-1292-5p
- hsa-miR-1296-5p
- hsa-miR-1307-3p
- hsa-miR-137-3p
- hsa-miR-149-5p
- hsa-miR-1537-3p
- hsa-miR-16-5p
- hsa-miR-20a-5p
- hsa-miR-25-3p
- hsa-miR-3186-3p
- hsa-miR-34a-5p
- hsa-miR-3529-5p
- hsa-miR-379-5p
- hsa-miR-382-5p
- hsa-miR-4451
- hsa-miR-4650-3p
- hsa-miR-4666a-5p
- hsa-miR-4668-5p
- hsa-miR-4803
- hsa-miR-484
- hsa-miR-505-3p
- hsa-miR-548ac
- hsa-miR-548bb-3p
- hsa-miR-548d-3p
- hsa-miR-548h-3p
- hsa-miR-548z
- hsa-miR-605-5p
- hsa-miR-615-3p
- hsa-miR-6744-5p
- hsa-miR-6831-3p
- hsa-miR-6832-5p
- hsa-miR-7-1-3p
- hsa-miR-7-2-3p
- hsa-miR-744-5p
- hsa-miR-8069
- hsa-miR-935
